Organism: Homo sapiens
Source: miEAA, miRTarBase mature

microRNAs (18):
- hsa-miR-1236-3p
- hsa-miR-1245b-3p
- hsa-miR-188-5p
- hsa-miR-3942-3p
- hsa-miR-4722-5p
- hsa-miR-4768-3p
- hsa-miR-4768-5p
- hsa-miR-5088-3p
- hsa-miR-5100
- hsa-miR-6515-3p
- hsa-miR-6721-5p
- hsa-miR-6729-3p
- hsa-miR-6817-3p
- hsa-miR-6833-3p
- hsa-miR-6866-3p
- hsa-miR-6873-3p
- hsa-miR-7110-3p
- hsa-miR-942-5p

microRNA set: EVC2
